Organism: Homo sapiens
Source: miEAA, miRTarBase mature

microRNAs (13):
hsa-miR-186-5p, hsa-miR-4691-5p, hsa-miR-6792-3p, hsa-miR-4659a-3p, hsa-miR-627-3p, hsa-miR-6749-3p, hsa-miR-5193, hsa-miR-6881-3p, hsa-miR-877-3p, hsa-miR-6875-3p, hsa-miR-4659b-3p, hsa-miR-660-3p, hsa-miR-1281

microRNA set: FBXO42
